# L-arginine transmembrane import into vacuole

Organism: Aspergillus nidulans FGSC A4
Source: Gene Ontology annotations
Aspect: biological process
Evidence codes: IEA electronic annotation

The directed movement of L-arginine into the vacuole across the vacuolar membrane.

Genes annotated directly (1):
- ANIA_10338 (putative amino acid transporter): involved in, IEA

Identifier: GO:0090518
Synonyms: vacuolar arginine import
Parent terms: is a basic amino acid transmembrane import into vacuole; is a L-arginine transmembrane transport
